GO term: blood coagulation, common pathway
Species: Canis lupus familiaris
Database: Gene Ontology annotations
Description: A protein activation cascade that contributes to blood coagulation and consists of events leading from the formation of activated Factor Xa by either the intrinsic or extrinsic pathway, to the formation of active thrombin, the cleavage of fibrinogen by thrombin, and the formation of cleaved fibrin into a stable multimeric, cross-linked complex.
Identifier: GO:0072377
Parent terms: is a protein activation cascade; part of blood coagulation, fibrin clot formation
Aspect: biological process
Evidence codes: IBA biological aspect of ancestor; IEA electronic annotation

Genes annotated directly (2):
- FGA (fibrinogen alpha chain): involved in, IBA; IEA
- FGG (fibrinogen gamma chain): involved in, IBA; IEA

Genes annotated directly: involved in, IEA (4):
- ANGPTL6 (angiopoietin like 6)
- FGB (fibrinogen beta chain)
- FGL1 (fibrinogen like 1)
- FGL2 (fibrinogen like 2)
